Organism: Xenopus laevis
Source: Alliance of Genome Resources disease annotations
Evidence codes: IEA electronic annotation

Associated genes (1):
- igf2r.L (insulin like growth factor 2 receptor L homeolog): implicated via orthology, IEA based on IGF2R (Hsa)

Further genes annotated to more specific terms (79):
- st14.L (suppression of tumorigenicity 14 L homeolog)
- birc5.L (baculoviral IAP repeat containing 5 L homeolog)
- socs2.S (suppressor of cytokine signaling 2 S homeolog)
- rela.S (RELA proto-oncogene, NF-kB subunit S homeolog)
- src.S (SRC proto-oncogene, non-receptor tyrosine kinase S homeolog)
- akr1c3.L (aldo-keto reductase family 1, member C3 L homeolog)
- rela.L (RELA proto-oncogene, NF-kB subunit L homeolog)
- mmp9.S (matrix metallopeptidase 9 gene 1 S homeolog)
- birc5l.S (baculoviral IAP repeat-containing 5 like S homeolog)
- socs3l.L (suppressor of cytokine signaling 3-Like L homeolog)
- bnip3.S (BCL2/adenovirus E1B 19kDa interacting protein 3 S homeolog)
- ptgs2.S (prostaglandin-endoperoxide synthase 2S homeolog)
- ptgs2.L (prostaglandin-endoperoxide synthase 2 L homeolog)
- ptges.S (prostaglandin E synthase S homeolog)
- socs3l.S (suppressor of cytokine signaling 3-Like S homeolog)
- bcl2.L (B-cell CLL/lymphoma 2 L homeolog)
- bnip3.L (BCL2/adenovirus E1B 19kDa interacting protein 3 L homeolog)
- vegfa.L (vascular endothelial growth factor A L homeolog)
- cdkn1a.S (cyclin-dependent kinase inhibitor 1A S homeolog)
- brca2.L (BRCA2, DNA repair associated L homeolog)
- anxa1.2.L (annexin A1 gene 2 L homeolog)
- fosl1.L (FOS-like antigen 1 L homeolog)
- birc5l.L (baculoviral IAP repeat-containing 5 like L homeolog)
- ar.L (androgen receptor L homeolog)
- timp2.L (TIMP metallopeptidase inhibitor 2 L homeolog)
- mmp9.2.S (matrix metallopeptidase 9 gene 2 S homeolog)
- mmp9.2.L (matrix metallopeptidase 9 gene 2 L homeolog)
- socs1.S (suppressor of cytokine signaling 1 S homeolog)
- hif1a.L (hypoxia inducible factor 1 subunit alpha L homeolog)
- bcl2.S (B-cell CLL/lymphoma 2 S homeolog)
- pgr.S (progesterone receptor S homeolog)
- ptk2.S (protein tyrosine kinase 2 S homeolog)
- erbb2.S (erb-b2 receptor tyrosine kinase 2 S homeolog)
- rb1.S (retinoblastoma 1 S homeolog)
- ccnd2.L (cyclin D2 L homeolog)
- hif1a.S (hypoxia inducible factor 1 subunit alpha S homeolog)
- tymp.L (thymidine phosphorylase L homeolog)
- ccnd1.L (cyclin D1 L homeolog)
- src.L (SRC proto-oncogene, non-receptor tyrosine kinase L homeolog)
- anxa1.3.L (annexin A1 gene 3 L homeolog)
- erbb3.L (erb-b2 receptor tyrosine kinase 3 L homeolog)
- socs1.L (suppressor of cytokine signaling 1 L homeolog)
- socs3.S (suppressor of cytokine signaling 3 S homeolog)
- ccnd2.S (cyclin D2 S homeolog)
- prkca.L (protein kinase C, alpha L homeolog)
- areg.L (Amphiregulin L homeolog)
- erbb3.S (erb-b2 receptor tyrosine kinase 3 S homeolog)
- fosl1.S (FOS-like antigen 1 S homeolog)
- socs2.L (suppressor of cytokine signaling 2 L homeolog)
- anxa1.3.S (annexin A1 gene 3 S homeolog)
- erbb4.S (erb-b2 receptor tyrosine kinase 4 S homeolog)
- ccnd1.S (cyclin D1 S homeolog)
- erbb4.L (erb-b2 receptor tyrosine kinase 4 L homeolog)
- erbb2.L (erb-b2 receptor tyrosine kinase 2 L homeolog)
- vegfa.S (vascular endothelial growth factor A S homeolog)
- socs3.L (suppressor of cytokine signaling 3 L homeolog)
- anxa1.L (annexin A1 gene 1 L homeolog)
- anxa1.S (annexin A1 gene 1 S homeolog)
- tert.L (telomerase reverse transcriptase L homeolog)
- prkca.S (protein kinase C, alpha S homeolog)
- anxa1.2.S (annexin A1 gene 2 S homeolog)
- ptk2.L (protein tyrosine kinase 2 L homeolog)
- timp2.S (TIMP metallopeptidase inhibitor 2 S homeolog)
- notch4.S (notch 4 S homeolog)
- birc5.S (baculoviral IAP repeat containing 5 S homeolog)
- pak2.L (p21 protein (Cdc42/Rac)-activated kinase 2 L homeolog)
- cdkn1a.L (cyclin-dependent kinase inhibitor 1A L homeolog)
- pgr.L (progesterone receptor L homeolog)
- tp53.L (tumor protein p53 L homeolog)
- ptges.L (prostaglandin E synthase L homeolog)
- mmp2.S (matrix metallopeptidase 2 S homeolog)
- flt1.L (fms-related tyrosine kinase 1 L homeolog)
- areg.S (Amphiregulin S homeolog)
- st14.S (suppression of tumorigenicity 14 S homeolog)
- casp6.L (caspase 6 L homeolog)
- flt1.S (fms-related tyrosine kinase 1 S homeolog)
- top2a.L (DNA topoisomerase II alpha L homeolog)
- tp53.S (tumor protein p53 S homeolog)
- pak2.S (p21 protein (Cdc42/Rac)-activated kinase 2 S homeolog)

Disease: breast carcinoma in situ
An in situ carcinoma that is located in the breast.
Identifier: DOID:8791
Synonyms: carcinoma in situ of breast; non-infiltrating carcinoma of breast
Parent terms: is a breast carcinoma; is a in situ carcinoma
Child terms with annotated genes: ductal carcinoma in situ (79); mammary Paget's disease (2)
